Reactome Pathways 2024
Organism: Homo sapiens
Source: Harmonizome
Sets of proteins participating in pathways from Reactome, updated for 2024

Respiratory syncytial virus genome replication: HSP90AA1, HSP90AB1, OCA2
Replication of the SARS-CoV-2 genome: DDX5, RB1, VHL, ZCRB1
KIT mutants bind TKIs: KIT
PDGFR mutants bind TKIs: PDGFRA
Uncoating of the HIV Virion: PPIA
Transport and synthesis of PAPS: PAPSS1, PAPSS2, SLC26A1, SLC26A2, SLC35B2, SLC35B3
Reverse Transcription of HIV RNA: PPIA
mRNA Editing: A to I Conversion: ADAR, ADARB1
Transcriptional activation of p53 responsive genes: CDKN1A, PCBP4, TP53, ZNF385A
Cholesterol biosynthesis via desmosterol: DHCR24, DHCR7, EBP, SC5D
Formation of the active cofactor, UDP-glucuronate: SLC35D1, SLC35D2, UGDH, UGP2, UXS1
Diseases of Base Excision Repair: MUTYH, NEIL1, NEIL3, NTHL1, OGG1
Minus-strand DNA synthesis: PPIA
Defective CYP11B1 causes AH4: CYP11B1
Sensing of DNA Double Strand Breaks: ATM, KAT5, KPNA2, MRE11, NBN, RAD50
FGFR4 mutant receptor activation: FGFR4
Expression and Processing of Neurotrophins: FURIN, NGF, PCSK5, PCSK6
Synthesis of PI: CDIPT, CDS1, PITPNM1, PITPNM2, PITPNM3
Defective CYP11B2 causes CMO-1 deficiency: CYP11B2
Serotonin clearance from the synaptic cleft: ALDH2, MAOA, SLC6A4
Defective UGT1A1 causes hyperbilirubinemia: UGT1A1
Synthesis of dolichyl-phosphate mannose: DPM1, DPM2, DPM3
Nucleotide salvage defects: ADA, APRT, HPRT1
Mitochondrial transcription initiation: POLRMT, TFAM, TFB2M
Activated NTRK3 signals through PI3K: IRS1, NTF3, NTRK3, PIK3CA, PIK3R1, SRC
Defective BTD causes biotidinase deficiency: BTD
Defective CYP1B1 causes Glaucoma: CYP1B1
Defective TBXAS1 causes GHDD: TBXAS1
Cholesterol biosynthesis via lathosterol: DHCR24, DHCR7, EBP, SC5D
Ion influx/efflux at host-pathogen interface: ATOX1, ATP7A, PDZD11, SLC11A1
